Kinase: PLK4 (polo like kinase 4)
Species: Homo sapiens
Database: KEA3, HIPPIE library
Content: binding partners from HIPPIE

Interacting proteins (56):
AIRIM ALMS1 ARR3 ATP9A BTRC CCDC15 CCT2 CCT6A CDK5RAP2 CEP128 CEP131 CEP135 CEP152 CEP192 CEP250 CEP350 CEP63 CEP85 CHD3 CPAP CSPP1 DOCK7 DUSP23 ECT2 ELOA
FBXW11 FBXW5 HDAC1 KIAA1671 KIF2A LZTS2 MAGED1 MIB1 MTUS2 MYCBP2 NEDD1 OFD1 PCNT PLK1 PLK4 PLOD1 PNPLA8 PTDSS1 RBFOX1 SASS6 SDF4 SFN SMAD4 SPICE1 STIL
SYNPO2 TAX1BP3 TEC TGFBR1 TTK USP54
